Organism: Mus musculus
Source: miEAA, miRPathDB GO Biological process mature

microRNAs (1):
mmu-miR-3062-5p

microRNA set: alcohol metabolic process
